# calcium ion homeostasis

Organism: Dictyostelium discoideum
Source: Gene Ontology annotations
Aspect: biological process
Evidence codes: IBA biological aspect of ancestor; IEA electronic annotation; IMP mutant phenotype

Any process involved in the maintenance of an internal steady state of calcium ions within an organism or cell.

Genes annotated directly (4):
- cpnA (copine A): involved in, IMP PMID:40706150
- patA (P-type ATPase): involved in, IMP PMID:40706150
- psenA (peptidase A22 family protein): acts upstream of or within, IMP PMID:24463814 | involved in, IBA; IEA
- psenB (peptidase A22 family protein): acts upstream of or within, IMP PMID:24463814 | involved in, IBA; IEA

Further genes annotated to more specific terms (13):
- CAX1 (DUF307 family protein)
- ctaA (hypothetical protein)
- DDB_G0278609 (hypothetical protein)
- DDB_G0280235 (DUF1682 family protein)
- DDB_G0281489 (hypothetical protein)
- DDB_G0286429 (hypothetical protein)
- DDB_G0286639 (hypothetical protein)
- DDB_G0287825 (hypothetical protein)
- DDB_G0291275 (hypothetical protein)
- lvsA (BEACH domain-containing protein)
- nxnA (annexin VII)
- rtoA (hypothetical protein)
- selk (selenoprotein K)

Identifier: GO:0055074
Synonyms: regulation of calcium ion concentration
Parent terms: is a monoatomic cation homeostasis; is a inorganic ion homeostasis
Child terms with annotated genes: intracellular calcium ion homeostasis (13)
